Nodular lymphoma
Homo sapiens, Enrichr library PheWeb 2019

Set type: genes mapped to variants associated with a trait
Resource: http://pheweb.sph.umich.edu/

Genes (25):
LINC01644, XPR1, ACOT6, ACOT4, CHRNA10, CHL1, LINC02906, ZNF717, RAP1GAP, LGALSL, PNMA1, BLK, LINC02905, MIDEAS, DNAL1, TRIO, PTPRD, GATA4, DDX18, SEMA4B, ANK2, NUDT12, TENM2, RP11-389E17.1, SMARCA2
